Organism: Xenopus tropicalis
Source: Gene Ontology annotations
Aspect: molecular function
Evidence codes: IBA biological aspect of ancestor; IEA electronic annotation

Genes annotated directly (4):
- smoc1 (SPARC related modular calcium binding 1): enables, IEA; IBA
- vtn (vitronectin): enables, IBA
- cd248 (CD248 molecule): enables, IBA
- clec14a (C-type lectin domain family 14 member A): enables, IBA

Further genes annotated to more specific terms (9):
- agrn (agrin)
- dag1 (dystroglycan 1)
- itgb1 (integrin subunit beta 1)
- lgals1 (lectin, galactoside-binding, soluble, 1, gene 1)
- lgals3 (lectin, galactoside-binding, soluble, 3)
- LOC100496148 (galectin-4)
- LOC116406955 (galectin-3-like)
- nid1 (nidogen 1)
- rpsa (ribosomal protein SA)

GO term: extracellular matrix binding
Binding to a component of the extracellular matrix.
Identifier: GO:0050840
Synonyms: extracellular matrix constituent binding
Parent terms: is a binding
Child terms with annotated genes: laminin binding (9)
